Transcription factor: ARF2 (AT5G62000) (part 2 of 4)
Species: Arabidopsis thaliana
Database: AGRIS AtRegNet

DAP-seq targets, PMID 27203113, continued:
AT4G03038, CWINV2, AT5G25940, CPD, SNRK2.3, AT5G46600, AT3G33151, AT3G30803, AT1G76910, AT5G13210, AT1G07870, AT4G04580, AT1G61170, MEE11, AT4G04340, SNRK2.5, AT1G25230, AT5G39473, HEB2, ATML1, AT1G32890, AT4G28140, MIR168b, AT2G20320, AT3G43826,
PDK, AT1G74800, AT2G13720, AT2G25355, AT5G20060, AT1G14240, SEH, AT1G49490, EMB2421, AT1G48625, SHN1, AT2G24560, AT4G03945, AT3G30737, LTPG1, AT2G11300, AT4G07810, AT4G22490, AT1G10000, AT5G16980, RAP2.10, ULP1D, AT3G52210, AT5G45275, AT4G11340,
AT2G17064, AT4G35220, LARP1a, TCP-1, MIRO1, AT4G16630, AT3G51220, AGL38, AT2G09862, NRPB1, ABCB7, AT4G34670, AT3G62820, AT5G22430, AT1G18130, RHS8, AT1G19835, AT5G38310, AT4G13540, BSMT1, AT3G49820, AT4G15390, AT2G31345, AT3G33055, ACS4,
AT4G33760, EMB3111, AT1G44890, AT3G13480, GMD1, AT2G18938, AT4G08860, SEC8, ABCB23, AT1G07473, AT2G33640, FACE2, AT1G14600, AT5G53500, IPT9, AGL21, AT5G65305, AT4G31760, AT5G49470, AT4G14200, AT1G51530, AT2G05260, PRA7, AT3G63290, AT1G17940,
LEW1, SCPL15, AT5G57610, AT5G45500, AT3G43340, LPD1, JAZ1, AT1G11950, ALPHA-VPE, AT1G70380, AT2G24700, AT1G80020, ARF1, AT2G22905, AT1G79010, AT3G17280, AT1G23570, scpl30, KAN3, AT5G51160, RIN2, SUN2, PYL10, AT4G32800, RALFL34,
NRT1.8, AT4G08691, CHX2, AT1G69150, AT1G43630, AT5G07730, AT1G09170, CRLK2, AT1G49938, AT5G52850, AT2G27200, AT5G44575, AT1G74060, NEK3, ECH2, PUB15, AT4G14730, AT5G59480, AT1G09650, JAL23, AT1G44020, AT4G08873, AT3G32036, AT4G19390, AT4G03450,
ATCES1, AT1G78530, AIR3, TRM28, AT1G62880, TET9, AT5G04860, AT4G10370, AT5G63168, AT3G54040, AT2G34010, MLO2, AT5G22450, LIG6, ACR10, AT4G10650, CYP705A4, TOC64-V, ZPR4, ATBCAT-5, AT5G04980, PLDBETA1, AT5G22490, AT2G22340, AT3G24760,
ABF1, AT5G25580, SRF8, AT5G64420, AT1G58320, BR6OX2, PHT1;6, AT5G66790, AT3G46360, HCC2, UMAMIT20, AT4G07380, AT1G80850, AT5G52770, AT5G46820, TPX1, AT2G41870, ATSPS4F, AT1G12320, AT1G33475, AT4G06523, PDH-E1 ALPHA, AT5G19150, KAN2, AT1G52610,
AT4G07475, TIM23-1, AT4G11970, AT1G77340, SYN4, BGLU8, AT1G48640, AT5G20870, APEM9, ECT7, AT1G29195, AT5G66240, AT1G11608, AT3G16270, AT2G01220, AT3G50550, AT5G53010, AT2G36430, LPR2, BSK9, AT5G51910, AT1G80170, ATN1, AT1G27350, AT5G21940,
AT3G50010, MSR1, MYB90, AT1G77810, AT5G64830, RP1, AT5G52180, AT2G25185, NAC074, RKP, AT5G35960, AT2G33300, NRPC2, HA1, AT3G29220, AT3G22800, AT3G48745, AT1G37120, TRM14, AT5G49525, AT2G01440, FU, AT3G01190, AT3G16590, EXPA19,
MLO8, AT3G47610, AT5G28000, SNF7.2, AT1G32810, AT2G07080, AT2G37530, AT5G63063, AT3G48760, PLAT3, CIPK5, AT1G63070, AT5G51812, emb1688, AT2G39360, SRF6, AT3G14800, AT3G49440, AT5G52890, AT2G10520, GAD3, AT1G27590, AT5G14970, HAG1, AT2G40270,
AT1G34240, AT1G35660, AT2G27229, AT5G43150, BRCA1, AT1G30473, RPS15AD, AT3G57250, TPX2, AT1G28350, AT4G10265, AT2G40980, AT5G57150, AT1G40091, ARA1, GAE6, AT1G14120, MUG1, AT5G38005, AT1G43760, AT3G27906, AT5G38790, PPa4, AT2G45600, AT4G37175,
CIA2, AT1G51900, AT5G11220, Cpn60beta3, AT5G47490, AT1G27150, AT5G57340, AT3G17070, AT5G28143, AT5G48140, AT5G57010, AT5G02480, AT2G47320, AT1G26940, AT1G09575, AT5G07940, SQS1, AT5G41630, TKL, AT3G14855, AT5G12450, AT5G09876, AT5G17590, AT3G43623, AT5G07570,
AT2G25790, MYB87, AT5G43670, AT5G22670, WAVE2, AT1G17270, AT1G63210, AT5G11930, AT4G05049, AT4G14165, AT1G48690, AT1G61255, AT4G22830, AT1G62320, SAD2, AT3G08030, AT5G60280, AT3G01202, AT3G12880, AT1G72820, AT4G39860, MEF7, AT1G71250, AT4G07965, AT2G05050,
SERAT1;1, ANAC087, LTL1, AT2G44820, AT1G42430, AT1G36980, AT1G61890, AT4G34500, TOR, FMO, AT5G64640, AT1G27110, AT2G25760, DIS2, AT5G35605, AT1G20320, AT4G06548, GRXC2, AT1G56300, AT3G22350, IDA, AT2G22660, AT5G39861, ABCB14, HA9,
AT5G08695, AT1G51230, CSLG2, AT1G76405, UGT78D3, OTC, AT5G16890, AT2G35280, MIR403, ILL5, AT5G66860, HMT-1, AT3G61560, AT2G44870, AT5G29805, PLC2, AT2G43150, ELP2, CYP708A2, AT3G52100, AT4G02820, AT2G16225, HEMG2, AT2G34030, AT4G04530,
AT5G52975, MIR858a, AT2G03980, AT5G19500, AT2G15440, BRCC36A, bZIP4, AT4G29050, AT3G43940, YAB2, AT1G75710, AT1G10990, AT1G30320, RGE1, BBX18, AT2G24660, IAA29, AT5G47380, ATSAC1B, AT4G18670, AHBP-1B, SAP18, AT4G08540, alpha-ADR, AT3G33139,
AT5G37030, AT5G01170, AT5G11700, LCR16, SCRL3, HB25, PRA1.B6, AT1G52670, AT5G10070, AT5G09460, AT1G09640, AT3G27520, AT2G21120, AT3G49640, AT4G19940, SVR3, GSTU5, NET3A, AT5G58930, TT1, AT1G78265, AT3G53490, BIO2, AT3G50337, AT5G59740,
AT3G48195, AT1G53450, AT3G43433, AT3G55080, AT5G40510, PAP10, STO, AT5G62730, AT5G50175, NAC099, AT4G26770, HPT1, AT5G02570, AT2G29995, AT4G37550, AT5G34849, AT1G61780, AT2G20720, HB-8, AT1G10417, AT2G39850, AT2G13542, MIR846, ACR5, AT5G50410,
AT1G16360, AT5G44080, AT3G19500, AT5G35320, AT4G22592, SFP2, AT2G43580, AT1G04470, AT4G37900, AT5G41980, CYP71A16, AT1G55840, AT3G14880, QWRF2, PIP1C, AT1G10657, PERK5, RHS6, AT5G43950, AT5G01790, AT3G03500, ASL5, AT3G02750, MED8, ALA3,
AT5G25102, AT5G05720, AT2G29020, AT1G36310, AT5G06010, AT3G51660, AT1G55915, GLIP6, AT5G45580, CYP96A10, AT5G31758, HAC4, UCN, AT1G71000, AT1G33970, AT2G22510, AT2G28940, AT1G32280, AT1G50770, SUVR2, AT4G29780, AT4G13100, AT5G19257, AAR3, RL4,
TBL20, DMR6, AGD13, AT3G58900, AT2G44240, AT5G45640, REME1, BSK1, AT5G35230, AT3G10890, FH3, AT2G41770, AT1G02020, AT5G06685, AT1G67400, AT5G57100, GRXC1, AT5G52160, AT3G52580, AT1G30784, XIB, EXPA24, TMO6, AT4G14330, AT2G42150,
AT2G32200, AT5G35830, AT5G60680, AT4G11910, ARR15, SK19, AT2G10020, MAP65-5, ALMT1, FKF1, AT4G23950, AT5G45840, AT5G11880, AT1G35710, AT5G03620, OSB3, AT3G05675, AT4G30910, AT5G39200, AT3G57120, IAA32, PRE5, AT5G49370, PAL1, AT5G52410,
AT3G21465, EMS1, AT3G58760, AT3G52870, AT2G41380, AT4G21366, APO1, AT1G63310, AT4G35380, NTF2B, EXL7, MEE57, AT3G21650, VPS41, RR12, AT4G24300, PES2, AT5G18470, BBX30, HTA7, AT1G65070, GATA27, AT2G20100, LCR73, AT5G25200,
AT5G22080, AT1G35350, AT1G21580, AT4G03620, AT5G54450, WRKY19, AT1G27210, DAC, AT5G13770, AT4G13370, DREB2C, AT1G72760, AT4G16640, PDIL5-1, AT3G55160, SWI1, RD2, SPS1F, WRKY22, AT4G24050, scpl23, AT4G00780, AT2G41225, ATECP31, LCR80,
AT3G24670, AT3G09375, PME5, AT1G33490, emb1138, AT4G06533, ATE2F2, DEX1, AT3G30847, SHM3, IQD30, AT3G62260, AT3G58975, NOF1, AT2G11730, AT4G02465, AT3G51410, AT1G22320, HSFB2A, AT3G32040, AT1G47830, AT2G31670, PP2-A2, REV, AT3G17560,
AT5G58330, AT2G19630, RCA, AT5G03000, AT1G48145, AT1G17410, AT4G29020, AT3G25510, AT1G23770, SRF7, AT1G49110, AT4G21310, AT3G58080, FBH4, GH9B14, MO1, TPS10, WHY1, AT1G64320, AT2G27630, AT2G33650, AT1G59550, AT4G38040, CAND1, AT2G14770,
AT3G26350, SAE1A, AT4G19925, AT3G54925, AT2G42760, CVP2, AT2G40800, NAC3, LRL2, AGL26, SADHU10-1, AT2G35170, AT3G10185, ACX1, AT4G34310, AT3G43120, RHD2, AT5G48960, SAC51, AGL57, NST1, AT2G24680, ASG4, AT1G80133, BAP2,
HO3, AT2G31862, AT3G27880, AT5G07980, AT1G52510, SK 11, AT1G73090, AT1G30920, TUF, MEE25, AT2G35480, AT1G66310, AT1G54380, AT4G04660, AT2G18162, TAG1, AT3G42545, AT1G51810, AT1G50590, SP1L5, CYP86A7, TEM1, AT5G33406, FOLB3, AT3G43540,
AT3G17350, AT5G52540, GSTZ1, PEX10, AT1G17390, AT2G02520, AT3G14205, AT1G49210, AT4G16105, AT1G02080, AT5G54148, AT4G38840, PKR2, AT2G46320, AT5G27920, AT1G61688, AT5G26749, NUDT2, AT5G23235, AT1G31780, AT1G55340, ACA10, AT3G62010, AT4G14740, SLAH1,
AT3G59070, AT1G01300, ORP2A, AT5G28821, AT1G02460, AT3G44840, AT1G35900, AT2G29180, AT1G03820, ARCK1, AT4G14615, AT4G02300, AT1G12411, AT1G73120, ATAB2, iqd15, ALMT6, NIA2, AT4G34910, ILR3, AT1G55604, AO1, AT3G25910, AT5G56810, RABA5b,
MOL1, AT1G32780, AT4G07795, AT3G22436, AT3G05670, AT3G56230, CESA1, EXO70C2, AT4G32785, AT5G64250, AT3G48205, AT1G20490, CPK6, AT5G35535, LBD29, ASN1, AT1G31950, AT3G26390, AT5G41380, TRM13, WNK1, TRM25, AT1G05960, AT2G22150, AT1G77100,
SYP111, AT1G72160, AIG1, AT3G49540, PP2-A8, CYCA2;4, SS4, AT1G38140, AT2G38950, AT2G30690, MAD2, AT5G42235, AT1G71370, SERK1, LBD41, AT4G22640, TCP8, AT5G14590, LRR XI-23, AT5G28670, PRMT3, AT2G16940, NAC019, AT1G72190, CRK7,
AT5G01740, AT5G15320, AT3G30849, CA2, CRK38, AT5G01420, AT4G25320, AT5G52450, CRF4, WAK1, NOV, AT5G58840, AT3G01472, bZIP1, PRP2, UBA2A, AT1G53100, MYB49, LUL1, PLA-I{beta]2, DL3, AT5G61660, AT5G39640, AT2G13860, AT4G31230,
STH, AT1G61370, AT1G69570, PANK1, AT3G58420, LCR84, AT1G76870, AGC1.5, AT4G11120, AT5G51250, AT5G03880, AT5G41760, EIF3A, AT5G15050, AT1G36070, AT4G24030, PRF1, NAPRT1, EXP26, UBC16, AT4G24610, AT4G00124, ARABIDILLO-1, AT1G33811, SEC1A,
AT2G28085, AT2G44420, AT1G11860, GBF6, AT1G24388, AT1G33265, AT3G25160, PFI, AT2G24693, HVT1, AT4G10460, AT2G29860, JMT, AT2G30540, CHX9, AT5G09463, AT5G16120, CYP71B26, WRKY39, U6acat, AT1G14048, AT2G16290, AT3G30222, AT1G80060, AT5G28170,
AT1G74250, AT2G32050, AT5G42010, AT5G11360, AT4G03305, AT5G13400, UBP12, PP2C5, WNK10, IQD25, ML5, AT2G14500, ML4, AT5G65880, AT3G58410, FH6, AT4G34660, AT3G48710, AT4G12000, AT4G23080, AT1G04390, sks18, AT2G01900, DREB2B, AT2G23540,
AT2G36570, AT1G55100, AT1G66890, AT1G69840, AT5G08460, RCY1, AT5G53270, BAT5, AT4G08720, ABCB4, AT5G04047, ABCI13, SKIP2, AT3G51980, AT1G79600, AT5G41190, AT4G08596, AT2G27310, MIR857, AT3G32030, AT4G39600, SEC, AT5G12070, AT1G06148, SIM,
GYRA, AT1G31670, AT1G56400, CID12, ORP1D, AT5G42190, BFT, AT4G20325, ESP3, AT1G34420, PP5.2, ADC2, ARP1, AT2G05600, LOX4, AT2G17850, PPa2, MPK20, AT5G19440, AT4G32110, ICS2, AT4G15700, AT2G43480, AT3G41762, AT4G11170,
AT2G04080, AT2G03667, AT5G28692, AT3G52500, HON5, AT1G27250, MYB84, AT3G09000, AT1G03250, SIP3, AT5G47420, AT4G09875, AT2G10030, AT1G62770, AT1G03687, WRKY53, AT1G10750, MKK6, AT3G50850, AT4G32090, AT1G43245, ORC6, AT5G35140, AT2G16890, ATARCA,
AT3G17230, MPK18, AT1G33415, AT5G43830, AT3G59455, AT3G55420, AT5G08580, IMPA-1, AT2G03570, At1g78690p, AT3G59950, CYP81D4, AT5G34696, AT5G49090, AT2G15017, PUB38, MYB61, YUC8, AT3G60980, MIR171b, AT2G25409, AGP18, UNE17, AT3G26700, AT4G22750,
AT2G31930, AT5G65925, NAC014, EBS1, AT5G10650, AT5G61720, AT5G13200, APS2, SULTR2;1, AT1G66345, AT5G62110, VIM5, ALDH6B2, BI1, AT1G26720, EIF4A-III, ILL3, ARF13, MS1, AT3G23760, RTFL7, AT3G10760, NOI, MAP2A, BDG1,
ACA3, AT1G64340, AT5G35610, AMY1, AT1G75890, AT5G18362, PK1B, AT5G28622, RTFL17, FAD8, AT1G62450, AT3G54880, NAC105, CYP96A11, AT2G29060, AT2G19530, AT3G54500, CSLD4, AT4G02489, BXL2, CSLE1, EIN2, AGL44, ZFP8, AT3G07830,
AT5G28515, AT2G07483, CRS1, MC6, AT5G45540, AT3G02690, TCP24, AT4G12210, PYD2, AT1G50130, AT5G46230, SAB, CSD1, AT2G44030, AT1G50070, AT5G35805, AT2G24360, AT5G15190, AT1G62935, AT4G33810, TT7, WRKY28, PYL11, SUP, AT1G14570,
AT1G56030, SPL14, SRS6, AT2G33420, AT3G45750, KCS4, RNR2A, LEA, UMAMIT40, UGT72E1, NP3, RTNLB13, AT1G80290, RD19, AT3G57750, AT2G23270, ERF4, AT1G47860, AT1G05220, PnsL2, AT4G31060, LAC11, AT2G17810, AT1G43770, AT2G22620,
OPR1, TOPII, AT3G22945, AT1G10650, AT2G21390, LHT1, AT3G11830, AT5G33432, AT5G08315, AT3G53430, BBX27, DIR5, AT1G11880, AT5G55100, AT4G34450, CSLC04, AT3G27473, AT2G15910, ACR7, AT2G07486, BNQ2, MYB117, UBP23, MRD1, AT3G56590,
AT3G14220, AT2G23118, CAK4, AT3G09505, AT3G60860, COL4, AT2G34480, DIN4, MEE15, AT5G28250, AT2G14255, AT5G03990, AT5G16640, XRN2, AT4G23840, AT5G03905, AT2G30120, PUT5, AT3G09110, AT5G12910, AT1G14090, AT5G08230, SBT4.13, LOV1, AT2G28790,
SADHU5-2, AT5G19015, CNGC16, SSP, AT2G10265, AT4G02800, AT4G06648, AT5G66817, TAT7, OPT4, AT5G28200, AT2G10610, AT2G18780, AT3G48220, AT3G24216, AT1G73810, HAC2, GONST1, AT2G34985, AT1G30710, TPPH, AT4G38710, AT1G28281, MYA2, ATPQ,
AT4G28410, AT5G41835, AT2G14288, HAF2, AT1G50920, AT3G25200, AT4G22870, AOC4, NPC6, SMG7, CYP78A8, AT1G11700, AT1G05250, AT5G35344, SIP1, RPN8A, AT5G02450, AT2G07520, AT1G53860, AT4G36660, AT5G18940, AT4G36850, AT4G31020, AT5G50040, AT3G30832,
AAP4, AT1G33200, AT4G08570, 4CL5, AT1G28980, AT5G32431, THI2.2, VATG3, AT4G04200, AT4G20080, GA2OX4, AT2G15180, AT2G45300, TPL, AT3G04732, AT3G25130, AT1G20065, AT3G58470, AT1G31250, AGG3, AT3G45840, UCNL, AT3G55760, AT3G09980, MBF1C,
AT1G14580, RBL10, AT2G13469, AT2G11220, AT5G59945, GSTF9, AT5G55520, GONST2, CDC48C, AT5G39220, AACT1, AT4G14240, AT4G12790, CRK39, AT5G01110, ABCI19, AT1G30350, MAP70-4, CYP716A1, SUS3, AT5G34930, AT2G06020, AT5G14710, P1R3, CYCB3;1,
AT1G35535, IAA16, LHCB2.1, AT3G03280, AT4G14622, AT1G41860, AT3G17250, RKL1, AT4G35670, WAKL2, AT5G40900, HYD1, AT1G71690, CRT1, NOL, PIP5K4, AT3G12620, AT3G44115, AT3G31365, AT1G58280, DRH1, AGL79, MOD1, AT1G57570, AT3G42047,
AT1G58122, AT5G57040, AT3G23860, AT3G19055, AT5G11840, AT4G00670, SDS, SUVR4, AT3G12143, BBX10, AT3G11130, AT1G25530, AT3G04390, AT4G00890, GH9C3, WNK4, CXE20, AT1G48740, AT3G20360, AT5G26010, AT3G62780, EER4, PIP1B, AGL8, ARC3,
UBC31, GLCAK, AT5G45760, PUB4, AT1G23960, AT4G16010, ATG8H, UBP25, MYB85, AT1G43940, AT1G62863, AT4G36120, AT1G29041, AT2G28220, AT4G04315, NAT8, CalS7, AT4G07936, PHO2, SLD1, AT1G06890, AT1G20120, AT1G64140, AT3G53380, EMB1444,
BSL2, AT2G03140, TSF, MEI1, PES1, PHS2, AHP3, HMA2, CBF1, DPA4, AT4G10190, ROS4, ENODL8, AT5G57625, AT4G02140, emb1027, AT4G01910, TIM, AT3G29680, AT1G43840, AT4G08765, AT4G12735, RALFL20, AT2G01050, XTH7,
AT1G52211, CHX21, AT5G65170, AT4G14743, AT1G35400, ERF-1, AT1G36260, LOG5, AT5G66050, AT3G43402, AT1G23240, AT5G44820, AT3G11370, AT3G18777, AT4G40070, AT1G63570, AT4G32620, CSLA02, AT5G60710, ZML1, PGRL1B, AT5G59360, AT5G53150, CCC1, CHX27,
AT1G35170, AT5G28065, AT3G54366, RR1, CPK13, AT3G62450, AT1G70100, SNF4, AT3G58110, AT2G43660, AT4G12090, SPL12, AT2G25100, AT5G26717, AT4G08730, ROPGEF8, AT1G30830, AT2G33730, MIR159a, AT1G49560, AT3G29260, GLR3.3, EXP3, AT4G10930, SLP2,
PEX12, TPR1, AT2G22520, AT2G27130, AT5G37175, IAA34, AT3G25680, AT1G09330, AT1G18780, HEME1, AT1G22882, AT1G69030, P4H13, AT5G39205, AT5G28465, AT1G48080, AT1G05577, AT3G45330, mSFC1, ATMPK13, AT5G15581, LACS4, AT5G17910, BGLU32, EMB2785,
AT1G69523, GRP5, CDKC2, AT5G17580, AT5G55040, AT1G63480, AT3G02890, AT2G44040, NAC094, HA2, AT2G03960, AT2G04500, HEI10, AT1G01810, RLP35, UPL7, AT2G04260, CIPK3, AT4G24290, BLH5, emb2458, AT3G53040, AT2G10440, AT5G43550, SETH6,
IAR3, AT3G09540, EMB3141, AT5G35420, AT2G17080, AT4G16024, AT3G28900, AT1G58025, SPA1, PGAZAT, NDT2, NRPB12, IAA18, AT2G09970, PAM1, AT2G14760, AT3G15470, AT2G34357, RPT5B, SHM2, AT3G42875, NANA, AT4G27120, AT1G70430, AT2G35360,
AT3G58210, AT2G29880, MEE47, AT5G17720, ZIP10, KCS5, AT3G10770, AtSPO22, BIR1, DJ1F, MEE29, AT5G57970, AT3G10290, AT2G42220, DUR3, AT1G50659, QUL2, AT4G23364, AT4G20040, AT1G30690, AT4G06538, AT1G20640, AT1G73380, AT1G18910, SK1,
AT1G64628, AT3G30727, AT5G49780, LRL1, MUG4, AT1G35330, PHR2, AT3G21990, AT1G01910, MIR395c, AT1G29730, AT3G46875, AT1G56220, AT4G17900, 3BETAHSD/D2, AT3G48060, AT3G08670, AT5G47430, TET3, AT5G64270, AT2G39000, EDA16, AT1G11905, AT3G26380, NUDX14,
AT2G16895, AT2G45060, AT5G45440, AT1G18550, RTFL19, AT2G38100, AT5G20970, AT1G73655, AAPT2, AT1G14180, AT1G32710, AT4G31960, AT1G60160, RTFL5, AT2G05020, AT5G18475, UMAMIT31, SOT17, AT3G58670, UGT76D1, AT2G23067, LYK4, AT3G56140, AT5G03710, AT3G57620,
AT2G34224, TOM7-2, IAA30, AT5G15690, AT4G09150, AT1G17545, AT5G41470, AT4G01980, GSTU11, AMSH3, AT3G42570, BAS1, CLE45, AT1G04625, MSL5, AT2G41790, LCAT3, WRKY3, Cand6, AT5G25020, SWEET7, AT1G26530, MEE16, XTH18, GSTL3,
XTH28, AT2G23330, AT3G22142, AT4G19520, AT3G19610, AT4G14990, AT4G08970, CYC3B, ANX2, MYB46, ERH3, MYB28, AT3G46170, AT1G66235, AT2G28507, AT2G44930, DPBF2, AT1G33950, AT1G05291, AT1G45403, IAA8, AT5G22200, UBP27, AT3G17710, GolS4,
AT1G34560, AT3G19910, CRR28, AT1G76954, NET1A, AT1G64370, AT1G43810, AT2G43490, AT2G05300, CYP712A2, AT4G02540, AT5G58790, AT3G62422, AT5G64230, BPM6, CRF10, AT4G27300, AT1G67800, RLP15, AT5G59190, PRT6, QRT2, CIB22, TH1, AT1G64420,
AT4G19590, AT5G35450, AT3G33058, AT5G13830, AT2G18590, AT3G49880, AT1G44835, NIP2, AT3G46860, PFK7, AT5G66560, AT1G13000, AT1G50290, AT4G00420, AT5G51420, ARFD1B, PHV, ATCSLA09, AT1G48170, AT4G32080, GATA20, AT4G27052, AT5G35860, AT1G11330, AT1G29110,
OCT6, WRR4, AT1G32120, SUA, LCR3, PAL3, AT5G14460, ZF14, AT1G26900, AT5G35180, FIB2, RHF2A, AT4G35370, EGY2, SOS3, AT2G37480, AT4G18465, AT2G36360, AT5G28765, AT2G19160, EPF2, AT2G17000, APG12B, AT4G13650, AT4G08145,
AT2G04510, FDM4, AT3G54780, AT3G60110, AT5G39920, AT4G04760, AT3G18640, SERAT2;1, AT5G65380, AT2G18900, AT1G43070, CRF2, AT5G11070, ASPGA1, AT1G26330, AT3G27025, AT4G36080, AT3G51180, AT5G16520, AT2G23100, AT3G07522, EMB3103, AT1G11740, AT2G17055, AT3G43825,
AT4G21700, AT4G18950, HFR1, AT5G06700, PG2, DER1, BKI1, AT4G08230, AT1G56100, AT2G23321, AT4G05494, AT1G32930, AT2G01275, ALD1, AT4G33080, CESA9, AT1G66180, AT3G57310, AT5G49530, AT1G78940, AT2G36854, GGP1, AT1G35820, TMN6, AT5G38990,
IAA5, AT3G31960, AT1G13380, AT1G52420, EDS16, AT3G03700, AT1G30730, TRM26, AT2G13850, AT5G64680, AT2G13180, AT3G43490, PMT5, FAF2, AT4G38260, AT2G33400, WRKY58, MTPB1, UBP13, AT5G37950, AHA10, AT5G57700, AT2G18090, AT1G42160, ATCHR12,
AT1G43820, AT3G60520, AT1G69020, FER, AT3G02760, AT1G20970, AT1G09820, AT5G10630, AT4G34280, ACO3, CYCD5;1, LOX2, bHLH093, CESA2, AT5G52580, ECT6, AT3G59480, AT2G05115, AT4G24420, AT5G26680, MPK5, AT5G05110, AT1G21010, AT5G25270, AT2G13895,
RPF2, AT1G48953, AT3G24460, AT5G58660, AT2G31050, AT5G19120, AT2G04770, AT5G13250, SAHH2, EARLI1, AT5G27606, AT3G29440, CSTF77, AT1G63840, AT3G11640, AT4G14380, AT4G10230, AT1G13930, GLIP5, AT1G68330, AT1G17495, CI51, AT4G26180, GH9B5, AT4G17453,
AT3G03940, AT4G13262, AT3G51700, AT5G49280, STY2, AT3G28160, AT1G50570, AT5G56960, SPA2, AT3G05937, LCR13, GPT1, AT1G20657, PGK, AT1G61620, AT5G10278, AT4G14390, AT4G28360, AT2G18735, AT4G06688, CYP705A23, AT3G21781, EXO, AT4G04290, AT3G27870,
AT2G30230, AT3G44790, AT1G43723, AT2G16580, AT5G48335, ckl12, CYCP4;3, IDD7, DOF2, VCL1, AT5G07810, DWF1, SAR2, LYM1, AP4.3A, AT3G25716, VSR7, AT1G75388, AT4G31860, CBF2, AT3G46760, AT5G01200, AT5G24350, FLA15, AT1G06540,
AT1G17345, ST2B, MYB7, AT5G34828, FD3, AT2G07981, AT5G52740, GLR1.1, bZIP2, AT5G16800, PRA1.A2, AT1G33450, AT2G39020, AT1G69790, ACS9, NRPD1A, NDB2, AT3G15670, RABA2D, AT5G61200, AGO10, AT2G39855, AGP2, AT4G34290, SCL13,
RIP2, WRKY26, AT1G12120, IDL5, WRKY24, AT4G21260, TRM4, 4CL2, AT5G41940, NDL2, HAC12, PLL3, SPC98, DNF, AT3G15800, ABCB17, AT5G31962, AT5G23480, AT1G65780, AT3G60710, AT3G59415, AT2G45090, AT2G26810, BRXL4, AT3G54802,
AT1G78200, CYP81D6, FLR1, AT3G42360, AT1G35537, AT5G22190, TSO2, AT2G13705, AT4G29550, PSBP-2, RIBA2, AT2G47960, DWF4, AT3G52690, AT4G01575, DML2, AT5G60130, AT2G27900, AT1G73860, LACS8, AT4G09430, AT5G35945, SERAT3;2, AT3G60245, AT4G35200,
PDR2, AT5G55350, AT3G10510, AT1G20240, AT5G43040, ROPGEF7, AT5G60285, AT5G40590, AT5G25475, AT4G10620, AT2G28010, AT1G55430, AT5G55830, AT5G09820, AT-HSFA7B, AT4G00530, ECR1, HTA11, HTR11, ENODL18, NF-YB7, AT2G25482, YSL8, AT1G45688, AT1G37095,
AT3G55890, AT1G51380, CAC1, AT3G29000, AT4G25435, AT1G53285, AT5G42350, PBC1, AT5G24100, AT2G46670, AT3G45660, PEL1, AT3G10310, FLS2, AT3G50810, AT1G49290, AT3G53140, AT3G18670, ATAF1, TRFL1, PUM16, ADK1, AT1G26916, AT2G06902, AT2G14840,
AT3G27540, AT3G52330, PAN, AT3G50020, AT5G57710, AT3G07250, AT1G50870, AT2G28725, IMPA-5, AT3G48180, MIR169n, AT5G21280, AT2G11210, RER1B, ICME-LIKE2, AT1G20132, VLN3, AT1G55410, ABAP1, MAT3, BAC2, AT2G03270, AT1G60095, AT5G67550, AT5G12920,
CPK24, AT2G39620, AT2G34160, AT1G09880, LAC2, AT2G11240, AT4G32030, EMB3137, RPS1, AT1G15200, AT5G43640, AT5G48655, AGL55, CYP704A1, AT3G60510, AT1G35435, TMT3, AT1G23000, AT3G21755, TBL45, AT1G69480, AT5G66010, AT1G33870, CYP87A2, AT1G34510,
AT2G11690, AT4G03570, ATHXK4, SR34a, AT2G23834, AT1G06090, AT5G40920, VPS11, AT3G50120, AGD8, AT5G28600, AT4G10880, BEH3, AT5G26350, MST1, NERD, AT2G31220, AT1G05430, PRK4, AT5G19920, AT3G19200, AT4G16610, TRM6, AT3G16175, AT2G19660,
AT3G05430, GAI, ATU2AF65A, AT1G72030, AT2G40820, SHA1, AT5G41180, AT5G49380, AT1G51620, RAD51B, TSD2, AT1G10419, AT4G27220, AT1G16025, AT2G35215, AT3G13686, AT1G59630, AT3G06410, AT4G08867, TBP1, AT5G06790, AT2G14600, AT5G58830, AT1G71866, TPS04,
AT1G53630, RLP12, AT2G38500, RLP14, AT4G10500, AT5G58495, AT1G04790, AT1G42440, AT3G45720, TSO1, MLO13, SCAR2, AT5G60190, ASHH4, PAO2, AT5G56840, AT5G36015, AT4G08090, AT1G43200, SIGF, OEP16-3, AT3G23370, AT5G38030, AT5G25320, AT1G72270,
SULTR1;1, PUM10, DAYSLEEPER, AT1G61575, AT5G39030, AT5G61470, SCPL32, AT4G05526, AT4G10910, BEL1, AT5G65130, AT3G59350, AT4G09750, AT1G10740, AT1G30310, PK3, AT4G20840, AT5G66090, AT4G11400, AT2G19120, ATA1, KIPK, AT1G06030, AT4G39060, ACA1,
AT5G14990, NCRK, APO2, AT1G58420, LAS, RTFL16, AT5G46840, AT3G14120, AT1G29290, APT4, AT2G30060, AT4G09870, RBL7, AT3G56780, AT3G08960, LEJ2, ATRER1C1, AT4G30460, AT5G27760, MPPBETA, AT3G57460, AT5G44600, AT2G19060, AT3G15359, AT4G09560,
DI19, AT1G68500, AT1G12020, AT5G26630, AT1G48900, AT5G54531, AT2G43030, AT5G38690, ATMND1, AT1G06630, ZFP2, PUX5, AT2G11005, AT5G23830, AT3G52630, AT3G14710, AT3G02640, AT4G10890, AT2G42490, AT1G02070, MYB9, AT1G17820, DIR6, MIPS2, AT1G76360,
AT2G41760, AT3G54460, AT4G36580, EGL3, AT3G02010, AT2G16595, LPA1, AT5G26220, TPR3, AT5G37250, SSP4, AT3G25260, RAD23B, AT1G04425, BOP2, AT2G14843, AT5G26690, AT1G53820, AT1G15090, IRX9-L, AT2G19140, AT2G43945, SRS2, RD22, CUC3,
HDG11, TH7, HB26, AT5G34960, AT5G19190, AT1G76920, MAKR4, AT2G19970, AT5G37795, ORTHL, AT5G39580, MCA1, VTE5, bZIP44, AT1G34545, AT5G66980, AT2G36470, AT3G22980, AT3G04750, OHP, SEC3B, AT1G32860, AT3G06880, CYCA2;1, AT3G26445,
AT3G05860, AT2G19240, ALDH3I1, BCDH BETA1, AT4G23460, ABO3, AT5G61100, AT2G36710, SCRL16, AT1G26218, AT1G31910, AT4G06525, AT1G67420, AT5G66670, AT2G31710, AT5G26590, AT5G23910, AT1G53180, AT1G47495, AT2G27580, AT1G36500, AT2G19180, AT5G25990, AT3G10860, MOR1,
AT2G06450, AT1G06370, AT2G25690, RDR2, CAM6, PRS, AT2G45750, AT2G18360, AT1G56620, AT5G62770, CPK15, AT1G30016, AT1G72240, AT3G21480, AT4G06700, AT1G30740, AT5G57570, ABCG31, AT3G48830, AT1G71810, CLA1, AT5G42930, AT1G17970, AT2G26090, QWRF6
